RCCD1 (Homo sapiens): relations recorded in curated interaction databases

RCCD1 interacts with AFG2B (BioGRID) [PMID 33961781]; ALDH3A1 (IntAct/BioGRID) [PMID 28514442, 33961781]; ATXN2 (BioGRID) [PMID 24981860]; BAG5 (BioGRID) [PMID 33961781]; C5orf34 (IntAct/BioGRID) [PMID 28514442]; CCDC137 (BioGRID) [PMID 35831314]; CCT2 (BioGRID) [PMID 33961781]; CCZ1 (BioGRID) [PMID 33961781]; CCZ1B (BioGRID) [PMID 33961781]; CDC73 (IntAct/BioGRID) [PMID 24981860]; CSTA (IntAct/BioGRID) [PMID 24981860]; CSTL1 (BioGRID) [PMID 33961781]; CTR9 (IntAct/BioGRID) [PMID 24981860]; DCP1A (BioGRID) [PMID 24981860]; DCP1B (BioGRID) [PMID 24981860]; DDHD2 (IntAct/BioGRID) [PMID 28514442]; DDX6 (IntAct/BioGRID) [PMID 24981860]; EDC3 (BioGRID) [PMID 24981860]; EZH1 (IntAct/BioGRID) [PMID 24981860]; FYCO1 (BioGRID) [PMID 33961781]; GLI3 (IntAct/BioGRID) [PMID 28514442]; HIGD2A (BioGRID) [PMID 33961781]; HRG (IntAct/BioGRID) [PMID 24981860]; HSPA1A (BioGRID) [PMID 33961781]; HSPA1B (BioGRID) [PMID 33961781].
RCCD1 interacts with HSPA7 (BioGRID) [PMID 33961781]; HSPA8 (IntAct/BioGRID) [PMID 28514442, 33961781]; IFT56 (BioGRID) [PMID 33961781]; INPP5A (IntAct/BioGRID) [PMID 26186194, 28514442, 33961781]; ISY1 (BioGRID) [PMID 33961781]; KCTD12 (IntAct/BioGRID) [PMID 24981860]; KCTD9 (IntAct/BioGRID) [PMID 28514442, 33961781]; KDM5C (BioGRID) [PMID 33961781]; KDM8 (IntAct/BioGRID) [PMID 24981860, 28514442, 33961781]; LGALS7 (IntAct/BioGRID) [PMID 24981860]; LGALS7B (IntAct/BioGRID) [PMID 24981860]; LRCH2 (BioGRID) [PMID 33961781]; LSM12 (BioGRID) [PMID 24981860]; MAPK8IP3 (IntAct/BioGRID) [PMID 28514442, 33961781]; MISP (BioGRID) [PMID 33961781]; MKS1 (IntAct/BioGRID) [PMID 28514442, 33961781]; MRPS17 (BioGRID) [PMID 33961781]; MTR (BioGRID) [PMID 33961781]; NFXL1 (BioGRID) [PMID 33961781]; NPRL3 (BioGRID) [PMID 33961781]; NUBP1 (BioGRID) [PMID 22939629]; PAF1 (BioGRID) [PMID 24981860]; PEX6 (BioGRID) [PMID 33961781]; PI4K2B (BioGRID) [PMID 33961781]; POLR2L (IntAct/BioGRID) [PMID 28514442, 33961781].
RCCD1 interacts with PTPMT1 (BioGRID) [PMID 33961781]; RAB3GAP1 (IntAct/BioGRID) [PMID 28514442, 33961781]; RIPK1 (BioGRID) [PMID 33961781]; SALL2 (IntAct/BioGRID) [PMID 28514442]; SLC27A3 (IntAct/BioGRID) [PMID 28514442]; SPAG9 (IntAct/BioGRID) [PMID 24981860, 28514442, 33961781]; TBCC (BioGRID) [PMID 33961781]; TSC22D3 (IntAct/BioGRID) [PMID 28514442, 33961781]; TUBA1A (IntAct/BioGRID) [PMID 28514442, 33961781]; TUBB (BioGRID) [PMID 33961781]; TUBB8 (BioGRID) [PMID 33961781]; UBL3 (BioGRID) [PMID 33961781]; VBP1 (IntAct/BioGRID) [PMID 24981860]; WRAP53 (BioGRID) [PMID 33961781]; YJU2B (IntAct/BioGRID) [PMID 28514442, 33961781]; ZNF219 (IntAct/BioGRID) [PMID 28514442, 33961781]; ZNF609 (IntAct/BioGRID) [PMID 28514442]; ZNG1A (BioGRID) [PMID 33961781]; ZRANB1 (BioGRID) [PMID 33853758].
RCCD1 is in a complex with KDM8 (CORUM) [PMID 24981860].